Set: G1/S transition of mitotic cell cycle (GO:0000082)
Species: Danio rerio
Database: FishEnrichr library GO Biological Process 2018
Set type: genes annotated to a Gene Ontology biological process

Genes (10):
- ccnd1 (cyclin D1)
- cdk2 (cyclin dependent kinase 2)
- cdkn1ba (cyclin dependent kinase inhibitor 1Ba)
- cdkn1bb (cyclin dependent kinase inhibitor 1Bb)
- lats1 (large tumor suppressor kinase 1)
- lats2 (large tumor suppressor kinase 2)
- meis1b (Meis homeobox 1 b)
- phf8 (PHD finger protein 8)
- trim71 (tripartite motif containing 71, E3 ubiquitin protein ligase)
- usp37 (ubiquitin specific peptidase 37)
